Organism: Homo sapiens
Source: Enrichr library PFOCR Pathways 2023
Set type: genes read from a pathway figure of a published paper
Resource: https://pfocr.wikipathways.org/

Genes (15):
- CCND1 (cyclin D1)
- CDKN1C (cyclin dependent kinase inhibitor 1C)
- EGFR (epidermal growth factor receptor)
- FOS (Fos proto-oncogene, AP-1 transcription factor subunit)
- FOXD1 (forkhead box D1)
- FOXM1 (forkhead box M1)
- FUT1 (fucosyltransferase 1 (H blood group))
- GTSE1 (G2 and S-phase expressed 1)
- IL6 (interleukin 6)
- MDM2 (MDM2 proto-oncogene)
- MYB (MYB proto-oncogene, transcription factor)
- NMU (neuromedin U)
- PLK1 (polo like kinase 1)
- TP53 (tumor protein p53)
- VHL (von Hippel-Lindau tumor suppressor)

Gene set: PMC7154114 F5
Study: PMC7154114
